Gene list: FLUSPIRILENE
Species: Homo sapiens
Database: Harmonizome dataset DGIdb Drug Targets 2026
Link: https://dgidb.org/results?searchType=drug&searchTerms=FLUSPIRILENE
Set type: drug
Association: protein-drug associations by data aggregation and curation
Measurement: association by data aggregation

Genes (22):
XBP1, HTR1E, DRD2, THPO, NPSR1, HTR1D, MPHOSPH8, PPARD, HTT, HTR1A, CBX1, HRH1, HTR2A, SMAD3, ATAD5, KCNH2, IDH1, KDM4A, GMNN, CYP2D6, EHMT2, AR
